# GSC2

Organism: Homo sapiens
Source: Harmonizome dataset Pathway Commons Protein-Protein Interactions
Set type: interacting protein
Association: protein-protein associations from low-throughput or high-throughput protein-protein interaction data
Measurement: association by data aggregation

goosecoid homeobox 2. Goosecoidlike (GSCL), a homeodomain-containing gene, resides in the critical region for VCFS/DGS on 22q11. Velocardiofacial syndrome (VCFS) is a developmental disorder characterized by conotruncal heart defects, craniofacial anomalies, and learning disabilities. VCFS is phenotypically related to DiGeorge syndrome (DGS) and both syndromes are associated with hemizygous 22q11 deletions. Because many of the tissues and structures affected in VCFS/DGS derive from the pharyngeal arches of the developing embryo, it is believed that haploinsufficiency of a gene involved in embryonic development may be responsible for its etiology. The gene is expressed in a limited number of adult tissues, as well as in early human development. [provided by RefSeq, Jul 2008] (NCBI Entrez Gene Database, 2928)

Genes (1):
RNF4

Link: http://www.ncbi.nlm.nih.gov/gene/2928
